Gene list: G-protein coupled glutamate receptor signaling pathway (GO:0007216)
Species: Caenorhabditis elegans
Database: WormEnrichr library GO Biological Process AutoRIF Predicted zscore
Set type: genes predicted for the term from their co-expression with genes already linked to it

Genes (199):
F43C9.2 twk-17 F10E7.9 C34B4.3 H10D18.5 ckr-1 frm-8 cal-4 acr-2 rgs-3 mfsd-6 jip-1 cah-6 sipa-1 flp-2 sto-6 K09H11.6 rimb-1 jnk-1 kcnl-3 VM106R.1 frpr-3 glb-25 npr-16 trk-1
irk-1 tmem-132 kcnl-4 gpr-158 npr-18 DH11.5 cest-19 lron-5 acr-12 tyra-3 flp-1 gpa-14 arrd-6 frpr-2 egl-21 degt-1 ZK673.11 cho-1 snt-7 snt-4 F46C5.4 rga-6 F19C6.3 unc-25 acr-19
unc-17 dop-2 daf-37 K02F2.5 frpr-9 nlp-8 npr-43 snn-1 nrx-1 dmsr-3 lgc-56 W05E10.5 F46B6.9 glb-3 cha-1 marc-5 lgc-38 drn-1 tag-180 syd-1 cdka-1 zig-5 rab-3 nlp-15 twk-43
tbc-8 nssp-70 pghm-1 mgl-3 amt-3 kvs-1 nmr-1 prhg-1 lgc-41 C09G5.13 flp-9 gopc-1 srx-45 odr-2 ZK1067.4 gar-2 Y106G6G.2 npr-29 sol-1 dop-5 kcnl-1 lgc-58 exp-2 gbb-2 nlp-13
sra-37 F54C9.7 sbt-1 nssp-80 npr-1 T10G3.8 npr-7 cmk-1 nrsn-1 dmsr-5 ZC581.9 npr-2 npr-25 snt-3 kvs-3 ser-2 Y37E11AL.1 lron-6 F32B4.5 nssp-32 F25E5.16 K09E4.4 srab-4 nca-2 C03H5.6
madd-4 kvs-2 dmsr-8 D2023.3 npr-3 T27A10.2 pde-1 egl-36 ida-1 nlp-18 fbxa-222 cab-1 flp-27 AH9.6 W05H12.1 B0563.6 snet-1 R13H7.2 unc-4 pdf-1 che-7 npr-27 sto-2 mps-1 cpna-5
cat-1 pll-1 flp-5 shw-1 glb-23 cah-2 frpr-18 apt-9 ncx-4 lgc-30 shk-1 lgc-57 sre-23 ZK54.3 nlp-10 unc-58 glr-5 T28D6.5 clh-2 ilcr-1 abts-3 sul-2 egl-47 T13A10.2 dop-3
rab-37 kcnl-2 sue-1 unc-79 rbf-1 seb-3 srsy-2 pgal-1 F54G2.1 H01G02.3 F28E10.1 B0361.4 npr-10 F02A9.1 unc-41 dop-1 rgs-6 glb-24 acy-2 ssr-2 glc-3 qui-1 dgk-5 R02D5.6
